GO0004386 helicase activity
Homo sapiens, miEAA, miRWalk GO mature

microRNAs (82):
hsa-let-7a-5p hsa-let-7b-5p hsa-let-7c-5p hsa-let-7d-5p hsa-let-7e-5p hsa-let-7i-5p hsa-miR-1-3p hsa-miR-103a-3p hsa-miR-10a-5p hsa-miR-122-5p hsa-miR-1226-3p hsa-miR-1229-3p hsa-miR-124-3p hsa-miR-1260b hsa-miR-1296-5p hsa-miR-130a-3p hsa-miR-130b-3p hsa-miR-130b-5p hsa-miR-145-5p hsa-miR-146a-5p hsa-miR-148b-3p hsa-miR-155-5p hsa-miR-15b-5p hsa-miR-16-5p hsa-miR-17-3p
hsa-miR-17-5p hsa-miR-183-5p hsa-miR-186-5p hsa-miR-18a-5p hsa-miR-192-5p hsa-miR-193b-3p hsa-miR-194-5p hsa-miR-196a-5p hsa-miR-197-3p hsa-miR-199a-3p hsa-miR-199a-5p hsa-miR-19b-3p hsa-miR-200b-3p hsa-miR-21-5p hsa-miR-210-3p hsa-miR-215-5p hsa-miR-222-3p hsa-miR-23b-3p hsa-miR-26b-5p hsa-miR-27b-3p hsa-miR-296-3p hsa-miR-29b-3p hsa-miR-30a-5p hsa-miR-31-5p hsa-miR-320a-3p
hsa-miR-324-5p hsa-miR-331-3p hsa-miR-335-5p hsa-miR-340-3p hsa-miR-342-5p hsa-miR-34a-5p hsa-miR-361-5p hsa-miR-378a-5p hsa-miR-421 hsa-miR-423-3p hsa-miR-424-5p hsa-miR-425-5p hsa-miR-454-3p hsa-miR-484 hsa-miR-500a-5p hsa-miR-501-3p hsa-miR-505-3p hsa-miR-615-3p hsa-miR-7-5p hsa-miR-744-5p hsa-miR-769-3p hsa-miR-769-5p hsa-miR-877-3p hsa-miR-885-5p hsa-miR-9-5p
hsa-miR-92a-3p hsa-miR-93-3p hsa-miR-93-5p hsa-miR-935 hsa-miR-98-5p hsa-miR-99a-5p hsa-miR-99b-5p
